xanthine catabolic process
Dictyostelium discoideum, Gene Ontology annotations

The chemical reactions and pathways resulting in the breakdown of xanthine, 2,6-dihydroxypurine, a purine formed in the metabolic breakdown of guanine but not present in nucleic acids.

Identifier: GO:0009115
Synonyms: xanthine breakdown; xanthine catabolism; xanthine degradation
Parent terms: is a purine nucleobase catabolic process; is a xanthine metabolic process
Aspect: biological process
Evidence codes: ISS sequence or structural similarity

Genes annotated directly (1):
- xdh (xanthine dehydrogenase): involved in, ISS
